UV-damage excision repair
Aspergillus nidulans FGSC A4, Gene Ontology annotations

A DNA repair process that is initiated by an endonuclease that introduces a single-strand incision immediately 5' of a UV-induced damage site. UV-damage excision repair acts on both cyclobutane pyrimidine dimers (CPDs) and pyrimidine-pyrimidone 6-4 photoproducts (6-4PPs).

Identifier: GO:0070914
Synonyms: UV-damaged DNA endonuclease-dependent excision repair; UVDE-dependent excision repair; UVER
Parent terms: is a DNA repair; is a cellular response to UV
Child terms with annotated genes: DNA synthesis involved in UV-damage excision repair (2)
Aspect: biological process
Evidence codes: IBA biological aspect of ancestor; IEA electronic annotation

Genes annotated directly (3):
- ANIA_00604 (UV-endonuclease UVE-1): involved in, IBA; IEA
- ANIA_04331 (DNA repair protein RAD10): involved in, IBA
- rad14 (DNA repair protein RAD14): involved in, IBA; IEA

Genes annotated directly: involved in, IEA (4):
- ANIA_02969 (replication factor C subunit 2)
- ANIA_06303 (replication factor C subunit 1)
- ANIA_06517 (replication factor C subunit 4)
- ANIA_06300 (replication factor C subunit 5)

Further genes annotated to more specific terms (2):
- ANIA_07308 (uncharacterized protein)
- ANIA_07325 (DNA-directed DNA polymerase delta POL3)
